# Aplasia/hypoplasia of the uterus

Organism: Homo sapiens
Source: DisGeNET, all sources
Class: Finding

Score 0.1 to 0.3 (8):
FSHR, NR5A1, GLI3, BMP15, SPIDR, PSMC3IP, MRPS22, NUP107

UMLS: C4024640
